# gtp binding

Organism: Homo sapiens
Source: Harmonizome dataset GO Molecular Function Annotations 2015
Set type: molecular function

Interacting selectively and non-covalently with GTP, guanosine triphosphate. (Gene Ontology, GO_0005525)

Genes (355):
TUBG2, LSG1, FKBP4, RAB32, RAB14, RASD2, ATL1, RAB42, EHD4, ARL4A, SEPTIN1, RAB3C, RAB21, RIT1, GNL3, RAB6B, IFT27, RAB20, GNA12, ARL9, ARL13B, RABL3, RAB29, RIT2, RAP2A,
RAB27B, ARHGEF5, RABL2A, TUBB4B, FPGT, NUDT16, RHEB, NUGGC, RAB35, GFM2, GBP4, SPAG1, NPR1, ARHGAP5, RAB39A, RNF112, MFN2, RAB11A, RHOBTB1, RAB24, GNAS, MTG2, GMPPB, GNL2, RND3,
GNA14, GNL1, REM2, RAB18, ANXA6, DIRAS2, ERCC3, NOA1, SEPTIN11, RAN, MFN1, GTPBP2, SCG5, GBP6, RALB, IRGQ, RRAGB, NKIRAS1, RAB26, GIMAP6, SAR1A, RASL11B, ARF4, TUBB3, AGAP3,
ARL3, RHOC, ARL10, ATL2, RAB43, GUCY2D, GSPT1, GUCY2F, GTPBP1, MX1, RAB37, RAB17, GIMD1, RAB33B, GIMAP4, ERAS, HSP90AB1, NKIRAS2, URGCP, SRPRA, RAP2C, GNAQ, RAB7B, RAB8A, RAB34,
GBP5, TUBD1, SEPTIN5, RND2, RAB2B, RAB9A, TUBA4A, SEPTIN8, DRG2, SRP54, RAB25, CPLANE2, AK3, GTPBP3, EHD1, RAB12, GPN2, GTPBP6, LANCL2, NUDT2, HHAT, RAB23, ACSM6, HRAS, DNM1,
RALA, RAB41, GNAZ, GNA11, IRGM, RNGTT, ARL8A, TUBB, EEF1A1, ARF5, SEPTIN10, TUBB1, RAB33A, RHOV, TUBB6, EIF2B1, GNA13, RAB4A, HBS1L, GIMAP7, GUCY2C, RND1, RHOB, RAP1B, ARL1,
SRPRB, TUBA1C, RAB6A, ADSS2, EIF2B2, RAB27A, SEPTIN3, RAB40B, RRAS2, ARL5C, ACSM5, GIMAP8, EFTUD2, RAB11B, RASL12, OLA1, RAB6C, ARL2, RHOBTB3, EIF5B, SRL, ARF3, RAB5C, RHEBL1, GNAO1,
GUCY1A1, THG1L, RAB1B, GBP1, GTPBP8, GTPBP4, SAR1B, RAB3A, RHOH, TUBA1A, RASL10A, RERG, RASL11A, TUBAL3, RAB31, DNM3, SEPTIN9, TUBA3E, LRRK1, RHOQ, TUBE1, CIITA, RAC2, TUBA1B, RANBP17,
RABL2B, RAB5B, RASD1, SEPTIN12, GNAT1, RAB13, RAB8B, SEPTIN7, TMEM250, RAB10, LRRK2, GBP7, ARL4D, ARL11, GNL3L, PCK2, RTKN, MOCS1, ARF6, ARF1, RAC3, GLUD2, RHOT2, DIRAS1, NME1,
GBP2, GTPBP10, RHOD, GNAT2, NMUR2, RAB2A, EHD2, SUCLG1, RAB40A, GCH1, GNA15, ARHGAP35, ARL5B, TUBB4A, INSR, NPR2, RHOU, RRAS, RAB4B, ARL14, AGAP1, MX2, RHOF, DNM1L, RAB5A,
ATL3, SEPTIN6, RAB39B, AGAP2, ARL16, SEPHS1, ARL13A, RRAGA, GSPT2, GNAL, RAB3D, ADSS1, GLUD1, DIRAS3, REM1, GUCY1B1, PCK1, ARL4C, EEF2, MTIF2, RASL10B, RHOBTB2, TUBB2B, RERGL, NIF3L1,
ARL15, GIMAP5, GFM1, RHOT1, ACSM1, RAB3B, RP2, NIN, GNAI1, CDC42, DNM2, IFT22, EIF5, TRIM23, SEPTIN14, RAB30, RAB36, GEM, RAB1A, GUCY1A2, RAB15, TPX2, ARL5A, DNAJC27, RAP2B,
NRAS, RAB40C, RAB38, RABL6, MRAS, GIMAP1, RAC1, RHOG, ARFIP2, SUCLG2, RAB7A, TUFM, CGAS, RAB40AL, RAB28, IRGC, RHOA, ARL6, RAB9B, GNAI3, RASEF, GBP3, ERAL1, TUBG1, RRAD,
SEPTIN4, GPN1, OPA1, TGM2, EFL1, GUF1, MMAA, RHOJ, MTG1, EEFSEC, TUBB8, ARL8B, RRAGC, SEPTIN2, EHD3, RRAGD, DRG1, NOLC1, RAB22A, EIF2S3, GIMAP2, GNAI2, GPN3, RAP1A, KRAS,
RAB19, ARFRP1, TUBB2A, GNAT3, EEF1A2

Link: http://amigo.geneontology.org/amigo/term/GO:0005525
